GOMF_ALCOHOL_DEHYDROGENASE_NADPLUS_ACTIVITY
Homo sapiens, MSigDB 2026.2.Hs, GO molecular function

alcohol dehydrogenase (NAD+) activity

Exact source: GO:0004022

Members (30):
ADH1A, ADH1B, ADH1C, ADH4, ADH5, ADH6, ADH7, ADHFE1, AKR1C1, AKR1C2, AKR1C3, DHRS3, DHRS7C, DHRS9, DHRSX, H6PD, HSD17B10, HSD17B13, HSD17B6, HSD3B1, HSD3B2, RDH10, RDH11, RDH12, RDH16,
RDH5, RDH8, SDR16C5, SDR9C7, SORD
